# GOBP_FERTILIZATION

Organism: Homo sapiens
Source: MSigDB 2026.2.Hs, GO biological process

fertilization

Members (139):
ABHD2, ACR, ACRBP, ACTL7A, ACTL9, ADAM18, ADAM2, ADAM20, ADAM21, ADAM32, ADCY3, AKAP3, AKAP4, ALDOA, ASTL, BPY2, BPY2B, BPY2C, CACNA1H, CATSPER2, CCDC136, CCDC87, CD9, CDK1, CECR2,
CFAP69, CLGN, CRISP1, DAZ2, DCST1, DCST2, DKKL1, EQTN, FAM170A, FAM170B, FER1L5, FETUB, FIMP1, FREY1, GARIN1B, GLIPR1L1, GLRA1, GNPDA1, GPX5, HEXB, HVCN1, HYAL3, IFTAP, IGSF8, INTS13,
IQCF1, ITPR1, IZUMO1, IZUMO1R, KLK14, LHFPL2, LY6K, LYZL4, LYZL6, MEIOB, MST1R, MYH9, NELL2, NLRP5, NOX5, NPM2, NPR2, OR10J1, OVCH1, OVCH2, PAEP, PCSK4, PKDREJ, PLA2G10, PLAT,
PLCB1, PLCZ1, POFUT3, PRDM9, PRND, PRSS37, PRSS55, RAB3A, RIMBP3, RIMBP3B, RIMBP3C, RIMS1, RNASE10, ROPN1B, SERPINA5, SLC22A16, SMCP, SOFU1, SPA17, SPACA3, SPACA4, SPACA5, SPACA5B, SPACA6, SPAG1,
SPAM1, SPATA46, SPESP1, SPINK13, SPPL2C, STX2, STXBP1, SYT6, SYT8, TDRD12, TDRD9, TDRKH, TEX101, TEX46, TMEM81, TMEM95, TNP1, TNP2, TRIM36, TRPC3, TRPC6, TRPC7, TSSK4, TUBGCP3, UBAP2L,
UBXN8, UNC13B, VDAC2, WBP2NL, WDR54, WEE2, XKRY, ZAN, ZP1, ZP2, ZP3, ZP4, ZPBP, ZPBP2

Exact source: GO:0009566
